# calcium channel activity

Organism: Drosophila melanogaster
Source: Gene Ontology annotations
Aspect: molecular function
Evidence codes: IBA biological aspect of ancestor; IDA direct assay; IEA electronic annotation; IGI genetic interaction; IMP mutant phenotype; IPI physical interaction; ISS sequence or structural similarity

Enables the energy-independent facilitated diffusion of a calcium ion through a transmembrane aqueous pore or channel.

Genes annotated directly (21):
- brv1 (brivido-1): enables, IBA; ISS PMID:10798390
- brv2 (brivido-2): enables, IBA; ISS PMID:10798390
- brv3 (brivido-3): enables, IBA; ISS PMID:10798390
- CG10470 (uncharacterized protein): enables, IEA; ISS; IBA
- EMRE (Essential MCU regulator): contributes to, IMP PMID:31042479
- fwe (flower): enables, IDA PMID:19737521; IMP PMID:28414717; IMP PMID:33300871
- iav (inactive): contributes to, IPI with wtrw (part of calcium ion transmembrane transport) PMID:36087889 | enables, ISS PMID:10798390
- Itpr (Inositol 1,4,5,-trisphosphate receptor): enables, IEA
- MCU (Mitochondrial calcium uniporter): contributes to, IMP PMID:31042479 | enables, IDA PMID:33296646; ISS; IBA
- nan (nanchung): contributes to, IPI with iav (part of calcium ion transmembrane transport) PMID:36087889; IPI with wtrw (part of calcium ion transmembrane transport) PMID:36087889 | enables, ISS PMID:10798390
- nompC (no mechanoreceptor potential C): enables, IEA; ISS PMID:10798390
- Orai (orai): enables, IDA PMID:31009446
- pain (painless): enables, IDA PMID:18829951; ISS PMID:10798390
- Pkd2 (Polycystic kidney disease 2): enables, IBA; ISS PMID:35411063
- pyx (pyrexia): enables, ISS PMID:10798390
- RyR (Ryanodine receptor): enables, IDA PMID:33838722; IEA
- trp (transient receptor potential): enables, IMP PMID:10908615; IMP PMID:1314617; IDA PMID:17234592; IDA PMID:8646774; 2 more
- TrpA1 (Transient receptor potential cation channel A1): enables, IDA PMID:18548007; IDA (part of cellular response to pulsatile fluid shear stress; occurs in FBbt:00007038; occurs in plasma membrane) PMID:37224252; IEA
- Trpgamma (Transient receptor potential cation channel gamma): enables, IEA; ISS PMID:10896160
- trpl (transient receptor potential-like): enables, IGI with trp PMID:10908615; IDA PMID:11514552; IDA PMID:8646774; IEA; 2 more
- wtrw (water witch): contributes to, IPI with nan (part of calcium ion transmembrane transport) PMID:36087889 | enables, ISS PMID:10798390

Genes annotated directly: enables, ISS; IBA (7):
BI-1, CG2076, CG30379, Lfg, Mics1, Nmda1, Recs1

Genes annotated directly: enables, IBA (7):
- zyd (zydeco)
- CG12061 (uncharacterized protein)
- CG34430 (uncharacterized protein)
- CG33673 (uncharacterized protein)
- Nckx30C (Nckx30C)
- CG17167 (uncharacterized protein)
- CG1090 (uncharacterized protein)

Further genes annotated to more specific terms (21):
Ca-alpha1D, Ca-alpha1T, Ca-beta, Ca-Ma2d, cac, CG16868, CG42638, GluRIIA, GluRIIB, GluRIIC, GluRIID, GluRIIE, KaiR1D, Or10a, Or7a, Or94b, Or98a, Orco, stj, stol, Trpml

Identifier: GO:0005262
Parent terms: is a monoatomic cation channel activity; is a calcium ion transmembrane transporter activity
Child terms with annotated genes: voltage-gated calcium channel activity (8); stretch-activated, monoatomic cation-selective, calcium channel activity (1); store-operated calcium channel activity (5); ligand-gated calcium channel activity (17)
